Transcription factor: ZNF541 (zinc finger protein 541)
Species: Homo sapiens
Database: DoRothEA, low-confidence levels D and E
Confidence scale: A (highest, curated) to E (lowest, predicted from motifs or co-expression)

Confidence E, positive mode of regulation (85):
ABCA2, ABHD1, ACCS, ACE, ACOX2, AIG1, ALDH5A1, ANKRD29, AP3B2, ARHGAP33, ARK2C, ASB9, BCAN, BDNF, BPGM, BPHL, C14orf93, C16orf86, C20orf96, C3orf18, CACNA1B, CBX2, CCDC9B, CHADL, CIMIP2A,
CLEC2L, CLEC3B, COQ10A, COX4I2, CYB5D2, CYP11A1, DDX21, DENND6B, DIPK1B, DOCK3, EPB41L1, EPHX2, FBP2, FKBP9, GGACT, GSTK1, HLA-DMB, IDNK, IFIT1, KATNAL2, KLHDC9, KLHL35, LRMDA, MDH1, MYCBPAP,
MYO15A, NATD1, NUDT14, PAH, PDGFB, PHF7, PKD1L1, PLA2G6, PLEKHG4, PRSS50, PYROXD2, RASGEF1C, RGN, RNFT2, SCAMP5, SLC25A45, SMIM10L2B, SPAG17, SPAG8, SPTBN4, SYP, TK2, TKTL1, TNFSF12, TNN,
TPGS2, TRAIP, TUBB4B, TWF2, UBA7, UBAP1, UBE2D4, UNC80, YBX2, ZBTB14
